# ERBB4 signaling pathway

Organism: Gallus gallus
Source: Gene Ontology annotations
Aspect: biological process
Evidence codes: IBA biological aspect of ancestor; IEA electronic annotation

The series of molecular signals initiated by binding of a ligand to the tyrosine kinase receptor ERBB4 on the surface of a cell, and ending with the regulation of a downstream cellular process, e.g. transcription.

Genes annotated directly (5):
- NRG3 (neuregulin 3): involved in, IBA; IEA
- NRG1 (neuregulin 1): involved in, IBA; IEA
- A0A8V0ZUU8: involved in, IBA
- NRG2 (neuregulin 2): involved in, IBA
- ERBB4 (erb-b2 receptor tyrosine kinase 4): involved in, IEA

Further genes annotated to more specific terms (4):
ERBB2 EREG HBEGF NRG4

Identifier: GO:0038130
Synonyms: ERBB4 signalling pathway; HER4 signaling pathway; receptor tyrosine-protein kinase erbB-4 signaling pathway
Parent terms: is a ERBB signaling pathway
Child terms with annotated genes: ERBB2-ERBB4 signaling pathway (5); ERBB4-ERBB4 signaling pathway (4)
